hereditary spastic paraplegia 53
Homo sapiens, Rat Genome Database disease ontology annotations

A hereditary spastic paraplegia that has material basis in mutation in the VPS37A gene on chromosome 8p22.

Identifier: DOID:0110805
Synonyms: autosomal recessive spastic paraplegia 53; autosomal recessive spastic paraplegia type 53; SPG53
Parent terms: is a autosomal recessive disease; is a hereditary spastic paraplegia
Evidence codes: IAGP association of genotype and phenotype

Genes annotated directly (1):
- VPS37A (VPS37A subunit of ESCRT-I): IAGP from ClinVar; IAGP from OMIM; IAGP from ClinVar PMID:16199547; 4 more
